Organism: Mus musculus
Source: Alliance of Genome Resources disease annotations
Evidence codes: IEA electronic annotation

Associated genes (3):
- Dsg1a (desmoglein 1 alpha): implicated via orthology, IEA based on DSG1 (Hsa)
- Dsg1c (desmoglein 1 gamma): implicated via orthology, IEA based on DSG1 (Hsa)
- Dsg1b (desmoglein 1 beta): implicated via orthology, IEA based on DSG1 (Hsa)

Disease: keratosis palmoplantaris striata 1
A keratosis palmoplantaris striata that is characterized by hyperkeratotic lesions that are restricted to the pressure regions extending longitudinally in the length of each finger to the palm and that has material basis in heterozygous mutation in the DSG1 gene on chromosome 18q12.
Identifier: DOID:0081108
Synonyms: keratoderma, palmoplantar striate form 1; Keratoderma, Palmoplantar, Striate Form I; Keratosis Palmoplantaris Striata I; KPPS1; PALMOPLANTAR KERATODERMA I, STRIATE, FOCAL, OR DIFFUSE; PPKS1
Parent terms: is a autosomal dominant disease; is a keratosis palmoplantaris striata
